MP_ABNORMAL_A_WAVE_SHAPE
Mus musculus, MSigDB 2026.2.Mm, Mammalian Phenotype Ontology

any anomaly in the graphical representation of the a-wave in the electroretinogram; the a-wave represents the general physiological health of the photoreceptors in the outer retina

Exact source: MP:0012034

Members (74):
Ptpn6 Gt(ROSA)26Sor Tyr Asrgl1 Rp2 Sirt6 Prom1 Ttll5 Fkrp Rho Samd7 Clcc1 Myo7a Adam9 Slc4a5 C3ar1 Hsp90aa1 Cfap418 Prph2 Fmr1 Cx3cr1 Hkdc1 Slc24a1 Nmnat1 Ctnna1
Cox14 Fam161a Nphp1 Cnga3 Fscn2 Gnat2 Fam151b Sod1 Epor Sdccag8 mt-Nd6 Pcare Lrp5 Rpgrip1 Rpgr Cwc27 Enkd1 Rtbdn Tubgcp4 Rpe65 Kl Mef2d Cacna1f Rbp4 Rab28
Lrit3 Pnpla2 Slc38a8 Mtnr1a Irf3 Arl2bp Impg2 Lztfl1 Agpat3 Rs1 Cyp4v3 Cct2 Cep78 Pcdh15 Cep250 Eml1 Reep6 Rp1 Grn Adrb2 Crx Mfrp Mir183 Cfh
